Disease: brachydactyly-syndactyly syndrome
Species: Homo sapiens
Database: GenCC gene-disease validity submissions
Identifier: MONDO:0012544

Genes (1):
- HOXD13 (homeobox D13): strong (autosomal dominant, Laboratory for Molecular Medicine); supportive (autosomal dominant, Orphanet) PMID:17236141; definitive (autosomal dominant, G2P) PMID:8817328 PMID:9758628
